GO term: Noc4p-Nop14p complex
Species: Canis lupus familiaris
Database: Gene Ontology annotations
Description: A heterodimer associated with precursors of the eukaryotic small ribosomal subunit, including the 90S preribosome; involved in small subunit biogenesis.
Identifier: GO:0030692
Synonyms: Nop7 complex; Nop7 subcomplex
Parent terms: is a Noc complex; part of 90S preribosome; part of preribosome, small subunit precursor
Aspect: cellular component
Evidence codes: IBA biological aspect of ancestor; IEA electronic annotation

Genes annotated directly (2):
- NOP14 (NOP14 nucleolar protein): part of, IEA
- NOC4L (nucleolar complex associated 4 homolog): part of, IBA; IEA
